GATAD2A (GATA zinc finger domain containing 2A)
Homo sapiens, ChEA3, GTEx co-expression library

Content: the 300 genes whose expression follows the factor's most closely across GTEx samples

Co-expressed genes (300):
CTDP1, BAZ1A, KDM5A, ZNF707, MICAL2, DCAF15, PPP4C, RNF126, RFWD3, CHIC2, CCNK, CSNK2B, UTP18, BRMS1, SMPD2, SRPK1, PCNX3, ELL, TLE3, UBTD1, MOCS2, DUS2, ZDHHC3, CHFR, REEP4,
RNF40, PRMT2IP, EID1, DUS3L, GPC2, EZH2, R3HCC1L, SH3BP1, FAM110A, ZNF302, CDK12, AP5Z1, PRKD2, BRPF1, ANKLE2, DHX8, ARMCX1, ALYREF, PTBP3, MTA2, PLAGL2, ZNF800, ARID3B, DEF6, NOD2,
SCAF4, NXT2, RCC2, ZMYND11, SF3B4, ZNF32, CSNK2A2, TMEM126B, NECAP2, DTX2, CCDC9, ADNP2, CDCA4, ZNF181, ZNF410, SNRPB, TRAPPC14, TBC1D10A, TNFRSF18, RNF19B, KDM2A, LIMK2, MAPK13, CNOT10, CCDC137,
ZNF598, SH3BP2, GNB2, CASP2, STRN4, ZSCAN26, WDFY2, MPDZ, ZNF25, MED26, ZNF358, CBX7, METRNL, ZNF835, NOC4L, DAXX, RNF168, XPO5, KRI1, BIVM, TTLL4, TUT7, MOSPD3, BRD4, BLOC1S3,
YRDC, GCC1, TYSND1, H2AZ2, TACC3, ANKRD13A, ZNF217, RAB9B, ZMYND19, TET3, TCF3, ANKMY2, CXCL16, HGS, ARPC2, CHIC1, CSNK1G1, DDX39A, VAPB, ESPN, ASCL2, UBN1, MEI1, SERPINB8, NBEAL2,
FANCA, ACTR5, PAQR7, HNRNPL, ADAT3, ARMC1, RHBDF2, CSNK1G2, PHLDB3, SRSF9, COX20, AXIN1, KLHDC1, OTULIN, ZDHHC15, PGAP2, SMIM8, COA5, EFNA4, ZNF285, POLD1, PNPLA1, SOBP, MTMR3, COP1,
SART1, NDUFA5, PHRF1, CAPZA1, TOP1MT, SGCB, MPZL3, ARF6, NR6A1, TDP1, KBTBD3, CD99L2, TMEM102, KRT10-AS1, TMEM154, TEX264, LTB4R, PIN4, ZNF280D, DNAJC19, NUDT1, SF3A2, MSH5, ZNF398, FANCD2,
JARID2, DNAAF9, NUP98, ZNF271P, TOP3A, DHX34, ZBTB7B, GNPDA2, PARK7, CD44, CMTM6, EIF4A3, KLC3, TMEM106B, PPP1R35, MAD1L1, AMIGO1, CAPN15, CNOT9, UIMC1, ZDHHC5, PROSER1, KRABD4, SPPL3, LRCH4,
ETV3, VCF1, PABPC1, RPS6KB2, MAGI2-AS3, BAZ2A, BACH1, PCNP, UBAC2, G6PD, ABT1, FBRS, ELL3, ZNF646, KIDINS220, DR1, KCNK7, WAPL, RAE1, CXorf65, PGBD1, AATBC, TRIM23, KDM5B, RTL8C,
FAM20B, CHMP1A, DCST1, DDX19B, OTUB2, TEN1, E2F2, NUCKS1, PPP6R1, CAPS2, ELF4, DUSP18, NUP50, TCF20, NRM, ZBTB4, TSPYL3, TRPC1, KIFBP, DAZAP1, ZNF605, AMDHD2, NBEA, ADSS2, N4BP1,
TBL3, OCIAD1, DOT1L, SUSD3, PHF8, MAP3K1, EIF6, KRT72, EML4, ILF2, ARID2, SACK1F, TTC7A, VPS45, RAB8A, DIP2C, TRAFD1, B3GALT4, CLIC1, MBNL2, NDOR1, EXOSC4, MARK2, KLHDC4, DNM2,
ZC3H12B, EIF4A1, SBNO2, SF3A1, ZNRF2, POC1A, SH2D3A, TTC7B, ASF1B, LINC01343, SNIP1, SLBP, EIF1AD, LTB4R2, C19orf84, ZDHHC17, NFIA, CYP2U1, ADAT1, DGKA, RNF4, SIRT7, FANCI, HLA-DQB2, CCAR2
